TG(22:4(7Z,10Z,13Z,16Z)/18:3(6Z,9Z,12Z)/20:5(5Z,8Z,11Z,14Z,17Z))
Homo sapiens, Harmonizome dataset HMDB Metabolites of Enzymes

Link: http://www.hmdb.ca/metabolites/HMDB54789
Set type: metabolite
Association: protein-metabolite associations by manual literature curation
Measurement: association by literature curation

Genes (34):
APOA1 APOA4 APOA5 APOB APOC3 APOE CD36 CEL CES1 CETP CPT1A CPT1B CPT2 DGAT1 DGAT2 LIPA LIPC LIPE LIPF LIPG LPL MGLL MOGAT1 MOGAT2 MOGAT3
MTTP P4HB PLB1 PNLIP PNLIPRP1 PNLIPRP2 PNPLA3 PNPLA4 SLC27A1
